Candidatus Accumulibacter regalis: curated Gene Ontology annotations
Source: UniProt-GOA
Evidence codes: ISS sequence or structural similarity

(S)-2-hydroxyglutarate dehydrogenase activity (molecular function, GO:0047545)
- lhgO_1 (L-2-hydroxyglutarate dehydrogenase): enables, ISS
